Disease: Adenoma of rectum
Species: Homo sapiens
Database: DisGeNET, all sources
UMLS: C1302652
Class: Neoplastic Process

Score below 0.1, mostly text-mined (6):
CASP8, CYLD, EFNA1, TNMD, NEIL2, MFT2
